GO term: protein O-linked glycosylation
Species: Bos taurus
Database: Gene Ontology annotations
Description: A glycoprotein biosynthetic process starting with the covalent linkage of carbohydrate or carbohydrate derivative unit via a glycosidic bond to the oxygen atom of a serine, threonine, hydroxylysine, hydroxyproline or tyrosine side chain in a protein, which can be further elongated with the sequential addition of sugar units resulting in the formation of a protein O-linked glycan.
Identifier: GO:0006493
Synonyms: protein amino acid O-linked glycosylation
Parent terms: is a glycoprotein biosynthetic process
Child terms with annotated genes: protein O-linked glycosylation via N-acetylgalactosamine (12); protein O-linked glycosylation via mannose (16); protein O-linked glycosylation via fucose (7); protein O-linked glycosylation via glucose (4); protein O-linked glycosylation via galactose (2); protein O-linked glycosylation via xylose (39)
Aspect: biological process
Evidence codes: IBA biological aspect of ancestor; IDA direct assay; IEA electronic annotation; ISS sequence or structural similarity

Genes annotated directly (13):
- C1GALT1C1 (C1GALT1 specific chaperone 1): involved in, ISS; IEA
- EOGT (EGF domain specific O-linked N-acetylglucosamine transferase): involved in, ISS; IEA
- FUT4 (fucosyltransferase 4): involved in, ISS
- FUT6 (fucosyltransferase 6): involved in, ISS
- FUT9 (fucosyltransferase 9): involved in, IEA; ISS
- GALNT1 (polypeptide N-acetylgalactosaminyltransferase 1): involved in, IDA PMID:19460755; IDA PMID:3082881; IBA
- GALNT10 (polypeptide N-acetylgalactosaminyltransferase 10): involved in, IBA; IEA
- GALNT2 (polypeptide N-acetylgalactosaminyltransferase 2): involved in, IBA; IEA
- OGT (O-linked N-acetylglucosamine (GlcNAc) transferase): involved in, IEA; IBA
- POMGNT1 (protein O-linked mannose N-acetylglucosaminyltransferase 1 (beta 1,2-)): involved in, IEA; ISS
- POMGNT2 (protein O-linked mannose N-acetylglucosaminyltransferase 2 (beta 1,4-)): involved in, ISS
- POMK (protein O-mannose kinase): involved in, IEA; IBA
- ST6GALNAC2 (ST6 N-acetylgalactosaminide alpha-2,6-sialyltransferase 2): involved in, IBA; IEA

Genes annotated directly: involved in, IEA (13):
- B3GALNT2 (beta-1,3-N-acetylgalactosaminyltransferase 2)
- FKTN (fukutin)
- GALNT3 (polypeptide N-acetylgalactosaminyltransferase 3)
- GALNT7 (polypeptide N-acetylgalactosaminyltransferase 7)
- GALNTL6 (polypeptide N-acetylgalactosaminyltransferase like 6)
- LOC523130 (C1GALT1-specific chaperone 1)
- MGAT5B (alpha-1,6-mannosylglycoprotein 6-beta-N-acetylglucosaminyltransferase B)
- PGM3 (phosphoglucomutase 3)
- POMT1 (protein O-mannosyltransferase 1)
- POMT2 (protein O-mannosyltransferase 2)
- TET2 (tet methylcytosine dioxygenase 2)
- TET3 (tet methylcytosine dioxygenase 3)
- XXYLT1 (xyloside xylosyltransferase 1)

Genes annotated directly: involved in, IBA (9):
- GALNT11 (polypeptide N-acetylgalactosaminyltransferase 11)
- GALNT15 (polypeptide N-acetylgalactosaminyltransferase 15)
- GALNT17 (polypeptide N-acetylgalactosaminyltransferase 17)
- GALNT18 (polypeptide N-acetylgalactosaminyltransferase 18)
- GALNT5 (polypeptide N-acetylgalactosaminyltransferase 5)
- GALNT6 (polypeptide N-acetylgalactosaminyltransferase 6)
- GALNT8 (polypeptide N-acetylgalactosaminyltransferase 8)
- GALNT9 (polypeptide N-acetylgalactosaminyltransferase 9)
- POGLUT1 (protein O-glucosyltransferase 1)

Further genes annotated to more specific terms (66):
- ANGPT1 (angiopoietin 1)
- B3GALT6 (beta-1,3-galactosyltransferase 6)
- B3GAT1 (beta-1,3-glucuronyltransferase 1)
- B3GAT3 (beta-1,3-glucuronyltransferase 3)
- B3GLCT (beta 3-glucosyltransferase)
- B4GAT1 (beta-1,4-glucuronyltransferase 1)
- CHPF (chondroitin polymerizing factor)
- CHPF2 (chondroitin polymerizing factor 2)
- CHST11 (carbohydrate sulfotransferase 11)
- CHST12 (carbohydrate sulfotransferase 12)
- CHST13 (carbohydrate sulfotransferase 13)
- CHST3 (carbohydrate sulfotransferase 3)
- CHST7 (carbohydrate sulfotransferase 7)
- CHSY1 (chondroitin sulfate synthase 1)
- CHSY3 (chondroitin sulfate synthase 3)
- COLGALT1 (collagen beta(1-O)galactosyltransferase 1)
- CRPPA (CDP-L-ribitol pyrophosphorylase A)
- CSGALNACT1 (chondroitin sulfate N-acetylgalactosaminyltransferase 1)
- CSGALNACT2 (chondroitin sulfate N-acetylgalactosaminyltransferase 2)
- DPM1 (dolichyl-phosphate mannosyltransferase subunit 1, catalytic)
- DSE (dermatan sulfate epimerase)
- EXT1 (exostosin glycosyltransferase 1)
- EXT2 (exostosin glycosyltransferase 2)
- EXTL1 (exostosin like glycosyltransferase 1)
- EXTL3 (exostosin like glycosyltransferase 3)
- FKRP (fukutin related protein)
- FUT1 (fucosyltransferase 1)
- FUT2 (fucosyltransferase 2)
- FUT2B (fucosyltransferase 2B)
- FUT8 (fucosyltransferase 8)
- GALNT13 (polypeptide N-acetylgalactosaminyltransferase 13)
- GALNT14 (polypeptide N-acetylgalactosaminyltransferase 14)
- GALNT16 (polypeptide N-acetylgalactosaminyltransferase 16)
- GCNT1 (glucosaminyl (N-acetyl) transferase 1)
- GLCE (glucuronic acid epimerase)
- GXYLT1 (glucoside xylosyltransferase 1)
- GXYLT2 (glucoside xylosyltransferase 2)
- HS2ST1 (heparan sulfate 2-O-sulfotransferase 1)
- HS3ST1 (heparan sulfate-glucosamine 3-sulfotransferase 1)
- HS3ST3A1 (heparan sulfate-glucosamine 3-sulfotransferase 3A1)
- HS3ST3B1 (heparan sulfate-glucosamine 3-sulfotransferase 3B1)
- HS3ST4 (heparan sulfate-glucosamine 3-sulfotransferase 4)
- HS6ST3 (heparan sulfate 6-O-sulfotransferase 3)
- LARGE1 (LARGE xylosyl- and glucuronyltransferase 1)
- LARGE2 (LARGE xylosyl- and glucuronyltransferase 2)
- NDST1 (N-deacetylase and N-sulfotransferase 1)
- NDST2 (N-deacetylase and N-sulfotransferase 2)
- NDST3 (N-deacetylase and N-sulfotransferase 3)
- NDST4 (N-deacetylase and N-sulfotransferase 4)
- PLOD3 (procollagen-lysine,2-oxoglutarate 5-dioxygenase 3)
- POFUT1 (protein O-fucosyltransferase 1)
- POFUT2 (protein O-fucosyltransferase 2)
- POGLUT2 (protein O-glucosyltransferase 2)
- PXYLP1 (2-phosphoxylose phosphatase 1)
- RXYLT1 (ribitol xylosyltransferase 1)
- SLC10A7 (solute carrier family 10 member 7)
- SLC35D1 (solute carrier family 35 member D1)
- TMEM260 (transmembrane protein 260)
- TMTC1 (transmembrane O-mannosyltransferase targeting cadherins 1)
- TMTC2 (transmembrane O-mannosyltransferase targeting cadherins 2)
- TMTC3 (transmembrane O-mannosyltransferase targeting cadherins 3)
- TMTC4 (transmembrane O-mannosyltransferase targeting cadherins 4)
- UGDH (UDP-glucose 6-dehydrogenase)
- UST (uronyl 2-sulfotransferase)
- XYLT1 (xylosyltransferase 1)
- XYLT2 (xylosyltransferase 2)
